Organism: Mus musculus
Source: miEAA, GO Annotations indirect mature

microRNAs (5):
mmu-miR-99b-5p, mmu-miR-666-3p, mmu-miR-188-5p, mmu-miR-15a-5p, mmu-miR-370-3p

microRNA set: negative regulation of iodide transmembrane transport (GO:1904213)
